Transcription factor: Lhx3 (LIM homeobox protein 3) (part 1 of 2)
Species: Mus musculus
Database: UniBind robust binding sites
Method: ChIP-seq peaks with a well-placed motif match, within 1000 bases of a transcription start site; from most of the collection's experiments

Genes with a site, most supported first (3221):
Gm28387, Gm40418, ENSMUSG00000088714, Gm42949, Nhsl1, 2410004I01Rik, Cdh12, Ypel1, ENSMUSG00000116793, Zfp608, Gm4221, ENSMUSG00000117984, Gm13415, ENSMUSG00000086462, Kdm4c, ENSMUSG00000057290, ENSMUSG00000105136, Rasl11a, Lmo3, Gm45650, Gm27168, Mir3108, E130101E03Rik, ENSMUSG00000111820, Spp2,
Gm38262, Gm32468, ENSMUSG00000112470, ENSMUSG00000087474, Gm20208, Mipol1, Timm9, Gm37054, Hesx1, Gm48971, Muc19, Zcrb1, Cbx5, Uts2b, Cdc50c, Gm49659, 1600014C23Rik, F630040K05Rik, Arhgef33, Gm50354, Gm50353, Zfp516, Gm50406, ENSMUSG00000081139, Etl4,
Zeb2, Neurod1, Knl1, Zfhx4, Gm37834, Gm43804, Gm43589, C230031I18Rik, Gm43445, Atg4c, Gm37556, Pde4b, ENSMUSG00000095676, ENSMUSG00000087307, Elapor2, Gm15734, Tbc1d14, Gm42635, Gm43423, Rny3, ENSMUSG00000086739, Gm44232, Gm24708, 6030442E23Rik, Lmo1,
Gm45121, G630064G18Rik, Dennd4a, 5730403I07Rik, Mpp4, ENSMUSG00000103215, Map2, 1700023G09Rik, ENSMUSG00000103669, 4930591E09Rik, Gm31763, Gm33979, ENSMUSG00000081828, Atp6v0a1, Gm19154, Ranbp9, ENSMUSG00000115455, ENSMUSG00000082738, Btla, 4930578N18Rik, ENSMUSG00000088144, Rpl31-ps20, Lipm, ENSMUSG00000053117, Frmd4a,
Acbd5, a, Gm11837, ENSMUSG00000086211, Gm49890, ENSMUSG00000085710, Gatad1, Gm43705, Gm42930, Mest, ENSMUSG00000098260, Gm29009, ENSMUSG00000086019, Zfp715, Ttc23, Gm45074, Angpt2, Gm45332, Or7g28, Gm7751, Mcf2, Raph1, ENSMUSG00000088666, ENSMUSG00000099364, Cdh20,
Dusp23, Pde7b, Lama2, Gm36962, Trdn, 4933430M04Rik, Lig3, Gm11423, ENSMUSG00000112404, Pum2, Ttc32, Gm47733, 4930480M12Rik, Gm29687, Gm35189, Gm47157, Gm47683, ENSMUSG00000080666, ENSMUSG00000114482, Gm49237, Gm49254, Gm49497, Gm27153, ENSMUSG00000090500, 2510009E07Rik,
Lix1, 6330415G19Rik, Gm37966, Bambi, Nol4, Galnt1, Chmp1b, Tcf4, ENSMUSG00000043488, Neat1, Rorb, ENSMUSG00000084908, Gm28640, Or4k40, Sema6d, Myt1, ENSMUSG00000106230, ENSMUSG00000087077, Gm11250, Zfp984, Gm20700, Arap2, C030018K13Rik, Gm2861, Zkscan1,
Foxp1, Slco1a4, Zfp260, Gm29296, Gm45005, Stk33, B430010I23Rik, Gm45360, ENSMUSG00000094893, Gm47887, B930092H01Rik, Filip1, Gm47113, Rpl7-ps9, Nbdy, ENSMUSG00000109128, Gm9443, Gm8022, Gm8357, Acadl, ENSMUSG00000094655, Panct2, B230216N24Rik, Kcnk2, ENSMUSG00000103776,
Gm21781, Gm47760, Tbpl1, Lin28b, Rmst, 2310039L15Rik, 9230102K24Rik, Ppia, 1700042O10Rik, Insyn2b, Alkbh5, Fam222b, Dnai2, Gm11729, Gm36971, Cipc, Klf6, H2bc15, H2bc22, H2ac22, ENSMUSG00000113935, Otx2, Eef1akmt1, 1700039M10Rik, 4930434J06Rik,
Mir759, Cdh6, Tmem74, Has2, Has2os, ENSMUSG00000116409, 1600019K03Rik, ENSMUSG00000116919, Rgmb, Or1o1, Or1o11, Gm50021, Cul2, ENSMUSG00000114088, ENSMUSG00000084959, ENSMUSG00000118244, Gm46615, Tnks2, Tbr1, Paupar, Nutm1, ENSMUSG00000103562, Gm14325, Mrps28, Mir124a-2,
Mir124-2hg, Sox2ot, Vmn2r2, 1700061I17Rik, Abca4, Gm43009, Gm43522, Gm43524, Chd7, Hacd4, Gm20052, Gm43183, Prkab1, Gm42917, C1galt1, ENSMUSG00000106871, Gm25260, Zfand4, Gm45358, Psd3, ENSMUSG00000074178, Gm10637, Gm31518, Mir7074, Cep57,
Arhgap32, Gm48127, Gm48129, Tmprss5, Gm47169, Polr2m, Prtg, Arhgap36, Gm14748, Snord87, Sulf1, Eya1, Gm10222, Gm28439, Gm28438, Gm28437, ENSMUSG00000101223, ENSMUSG00000101129, Gm28925, Gm28926, ENSMUSG00000102721, ENSMUSG00000095610, Gm29461, Rgs21, ENSMUSG00000103238,
Vangl2, Gm36992, Gm37706, Phactr2, Gm12066, Gm11199, Zfp652, Zfp652os, Cep112, ENSMUSG00000082544, Gm31938, Trappc6b, 4930404H11Rik, Rad51b, Zfyve26, Gm47752, Gm47686, ENSMUSG00000086689, Gm47116, Wdr25, H3c10, ENSMUSG00000105014, ENSMUSG00000114746, Gm37698, Gm5083,
Gm30709, D730050B12Rik, Gm18265, Gm48287, Gm47158, Gm47849, Gm47558, Gm2178, ENSMUSG00000106195, ENSMUSG00000084431, 4930432J09Rik, Dct, Gm5089, ENSMUSG00000098565, ENSMUSG00000088803, ENSMUSG00000103130, Gm49685, Laptm4b, ENSMUSG00000115811, Trhr, Gm18685, Snora2b, 4930578M01Rik, Gm30567, Pak2,
Riox2, Apobec2, 2410021H03Rik, Gm17315, Pkdcc, Gm10544, Cep120, Gm50289, Gm50246, Gm31933, A330094K24Rik, Malat1, Gm37376, Tjp2, Mir6405, ENSMUSG00000086018, F730016J06Rik, Gapvd1, ENSMUSG00000099117, Nr4a2, Or4a68, BB218582, Trp53bp1, C230057A21Rik, Bhlhe22,
Gm42774, Gm43848, Gnai3, Ank2, Gm43429, Prkacb, Fam110b, ENSMUSG00000080359, Osgin2, ENSMUSG00000087316, ENSMUSG00000082242, Gm25769, Kdm1a, Cdk14, Gm42680, Cnpy1, Bod1l, Ankrd17, ENSMUSG00000094377, ENSMUSG00000096243, Gm42791, Gm44380, ENSMUSG00000083620, ENSMUSG00000086542, Akr1b1,
Trim24, Wee2, Ndnf, Tamm41, Sox5os2, Gm44022, Gm45168, ENSMUSG00000108532, Apbb1, Zranb1, D7Ertd443e, Zfp869, ENSMUSG00000110274, ENSMUSG00000110864, Commd4, ENSMUSG00000111169, Gm34105, Gm34424, Tcf12, Gm37879, Slc9a9, ENSMUSG00000103857, Gm48038, Snord61, ENSMUSG00000043295,
Mrpl15, Gm16041, Snhg6, Myo1b, Stradb, Trak2, Gm37447, Ngef, Neu2, Mpzl1, Pou2f1, Rxrg, Grem2, Cnih4, Lyplal1, Ush2a, Gm10945, Gm48759, Scml4, Cd24a, 1110002J07Rik, Gm26576, Pcdh15, Tdg, Cry1,
Gm47472, Gm36208, Gm47801, Ehbp1, Mrpl22, Aloxe3, Zfp3, Krt222, Plekhm1, Kcnj16, Tmem94, Gm29513, ENSMUSG00000092653, Pnpla8, G2e3, Syt16, Sgpp1, Tex21, 4732487G21Rik, Sptlc2, Gm30893, H2bc3, H2ac5-ps, Ripor2, Gm10790,
Mef2c, ENSMUSG00000097932, Rps18-ps4, AI197445, Or4q3, Tsc22d1, ENSMUSG00000115821, Itgbl1, Gm49438, Gm25875, Gm20740, Mir1942, Rbfox2, Xrcc6, Desi1, 4833422M21Rik, Tuba1b, Klhl24, Mir99ahg, Rcan2, ENSMUSG00000117009, Gm49919, Myl12a, Crem, ENSMUSG00000117504,
Nrep, Gm10549, Pcdhb12, Pcdhgc4, Gm33732, ENSMUSG00000093026, Mir378a, Gm50219, Ctif, Smad2, Lgals12, Kank1, Oga, Add3, Optn, Cacnb2, Gm38257, Skida1, Armc3, Sh3glb2, Slc25a25, Fbxw2, ENSMUSG00000098367, Prpf40a, Galnt13,
Gm13572, Csrnp3, Mir6335, Zfp385b, Pde1a, Tyro3, Haus2, Lrrc57, Oser1, Gm14410, Tm4sf4, Gm37892, Dclk2, Mrps21, C920021L13Rik, Bcar3, Rpl29-ps1, Mms22l, Unc13b, Elavl2, Gm12741, Tesk2, 2610028E06Rik, Gm13030, Zfp985,
Ttc34, Pclo, Gm43184, ENSMUSG00000093490, Gm42480, 1700019F05Rik, Rufy3, Gm42496, Gm42993, Col28a1, Umad1, Gm37940, Cpa2, ENSMUSG00000060411, Mrps33, Gm44282, Zfp212, Creb5, 4933431G14Rik, Gm15402, Gm43588, Bms1, C2cd5, Grwd1, ENSMUSG00000110020,
ENSMUSG00000087989, Gm37620, 4930533N22Rik, Mir7-2, ENSMUSG00000108861, Lrrc32, Gm45191, Tnrc6a, Gm44850, ENSMUSG00000084639, Defb10, ENSMUSG00000110417, Pdlim3, Clcn3, Tbc1d9, ENSMUSG00000074228, ENSMUSG00000099664, ENSMUSG00000109868, Gm26971, Itgb1, Cwf19l2, ENSMUSG00000088056, Hspa8, Btg4, Neo1,
ENSMUSG00000111033, Csnk1g1, Gm24141, ENSMUSG00000104167, Acp3, Ip6k2, Maoa, Gm14565, Eda, Pdha1, Dst, Tsga10, Gm28055, Hecw2, Rftn2, ENSMUSG00000097649, Gm37737, Carf, Mreg, ENSMUSG00000094050, ENSMUSG00000098368, Or9s13, ENSMUSG00000097648, Gm37936, Rassf5,
Optc, Gm15851, Myog, Gm37777, ENSMUSG00000079138, Gm37731, Mir199a-2, Dnm3os, ENSMUSG00000089803, Disp1, Mir205, Gm24343, Gm48844, Gm10335, Sgk1, Mtcl3, ENSMUSG00000056316, Rsph4a, Gm33130, Rexo1, Gng7, Txnrd1, Gm38560, 4930459C07Rik, LOC118567817,
Gm47866, Gm16166, ENSMUSG00000112208, Marchf9, Asb3, Erlec1, ENSMUSG00000085240, Gabrg2, Or2y1d, Mir340, Vdac1, ENSMUSG00000085113, Myh3, Snord118, Gm12306, ENSMUSG00000064856, Rnft1, Krtap3-3, Snord104, Gm22711, ENSMUSG00000105884, ENSMUSG00000054418, ENSMUSG00000088670, ENSMUSG00000088872, Hdac9,
Rdh11, Gm37980, ENSMUSG00000093419, Gm40557, Meg3, Gm34785, Gm15995, ENSMUSG00000092683, ENSMUSG00000092737, ENSMUSG00000104594, ENSMUSG00000094787, Zmynd11, Tbce, H3c11, H3c6, Gm54771, Mcur1, Pitx1, ENSMUSG00000113573, Adgrv1, ENSMUSG00000114379, Zfyve16, Gm5086, ENSMUSG00000096642, Fezf2,
Zcchc24, Erc2, ENSMUSG00000109849, Gm37257, Traj31, ENSMUSG00000114396, 4930529K09Rik, Gm49268, Gm49296, Ncald, Eif3h, Gcat, ENSMUSG00000116287, Zbed4, Mlc1, Asic1, Larp4, Gm15868, Fgd4, E130310I04Rik, ENSMUSG00000099168, Gramd1c, Gabrr3, Gm21816, Zfp960,
Gm5165, Zfp946, ENSMUSG00000117575, ENSMUSG00000117962, ENSMUSG00000117786, H2-T23, Ubr2, n-R5s28, Epb41l3, Gm26749, Atp6v1e2, Epc1, Mir1893, Gm50081, Cdh2, Ttr, Gm16090, Tmed7, Eif1a, ENSMUSG00000104521, Mc4r, ENSMUSG00000064706, BC031181, Gm50313, Ppp6r3,
Gm50301, ENSMUSG00000084512, ENSMUSG00000097636, Dipk1b, Fnbp1, ENSMUSG00000085987, Gm44443, Galnt5, ENSMUSG00000088340, ENSMUSG00000081257, Gm37026, ENSMUSG00000088302, 6430710C18Rik, Ift70b, Ppp1r1c, Or4c52, Tcp11l1, Qser1, Gm14207, ENSMUSG00000087767, Cenpb, 5330413P13Rik, Gm38221, Snph, Nfs1,
Romo1, Gm14339, Gm16337, Ca13, Gm37398, Gm37533, Dclk1, Gm26671, Plch1, ENSMUSG00000103620, Veph1, Rapgef2, Asic5, Gm37575, ENSMUSG00000105245, Rnpc3, ENSMUSG00000105729, ENSMUSG00000104678, Ndst4, Gm43765, Neurog2, Alpk1, Gm42874, ENSMUSG00000106130, ENSMUSG00000105676,
ENSMUSG00000106416, Gm43240, Gm2939, Epha7, Lingo2, Aqp3, ENSMUSG00000043770, Baat, Gm12506, Pakap, Inip, ENSMUSG00000096801, Sgip1, Elavl4, Cyp4b1-ps1, Rad54l, Gm12994, Gm12898, Ppt1, 1700021L23Rik, ENSMUSG00000087911, Arid1a, Gm29942, Pla2g5, Gm13203,
Magi2, Orc5, 6030443J06Rik, Fam53a, Poln, Haus3, Nkx3-2, Gm43506, ENSMUSG00000093029, Phox2b, Cracd, ENSMUSG00000103529, ENSMUSG00000090006, Arhgap24, AI480526, Auts2, ENSMUSG00000104987, Gm43483, Radil, ENSMUSG00000087647, Wdr95, Fry, Hepacam2, Thsd7a, Foxp2,
Calu, ENSMUSG00000099073, Gm44296, Agk, 2010310C07Rik, Gm44211, Igkv2-137, Rpia, Frmd4b, Mitf, Gm43912, Phc1, BC064078, Gm44120, Lockd, Gm44238, Emp1, ENSMUSG00000065893, Trappc6a, Bloc1s3, Nlrp9b, Mir7049, Dpy19l3, Tsg101, Chd2,
Gm45222, Ccdc90b, Fam168a, Or2d3b, Eif3f, Gm4366, B230311B06Rik, Slc68a2, Cdr2, Spns1, ENSMUSG00000109598, ENSMUSG00000109898, ENSMUSG00000110078, Shank2, Ccnd1, Defb2, Ckap2, Snord13, Smim18, ENSMUSG00000100706, Gm7432, Palld, 4930512H18Rik, Fam32a, Gm45286,
4921524J17Rik, 1700051O22Rik, Chd9, ENSMUSG00000090778, ENSMUSG00000109997, 4933408N05Rik, Mir7078, Gse1, ENSMUSG00000110691, Ankrd49, AB124611, Ntm, ENSMUSG00000106368, Robo3, Gm21915, Gm48294, Slc37a4, Gm47231, Gm47232, ENSMUSG00000096202, Zfp609, Omt2a, Gm50488, Cdv3, Gm38032,
Dnajc13, Impdh2, Trex1, Mir6236, Upf3b, ENSMUSG00000086704, Atp7a, Armcx1, Prps1, Sh3kbp1, St18, Gm38249, ENSMUSG00000084668, Gm28624, Zfp451, Txndc9, ENSMUSG00000086009, Cmklr2, 1700039I01Rik, ENSMUSG00000086836, 4933417E11Rik, ENSMUSG00000100553, Slc19a3, ENSMUSG00000104423, Gm37914,
Sag, Hdac4, Gm18801, Phlpp1, Gm20753, ENSMUSG00000101224, Nucks1, Cyb5r1, Gm23534, ENSMUSG00000088564, Rgs13, Ptgs2, Ptgs2os, Gm15479, Rgs8, C230024C17Rik, Tnr, Zbtb37, Gas5, Gm16587, Nme7, Blzf1, Gm26665, Aldh9a1, Hsd17b7,
3110045C21Rik, Cfap126, Gm37450, Zbtb18, Gpatch2, ENSMUSG00000103964, Sertad4, ENSMUSG00000080655, Ipcef1, Gm25682, Gm37299, Gm47736, Gm53002, Taar8a, Cdk19, Ascc3, Gm18513, LOC100504180, Gm47594, Mypn, Gm20609, 4930534H03Rik, Gm47084, Ppp1r12a, Kcnc2,
Rap1b, Msrb3, ENSMUSG00000086522, Gns, Gm22958, Or6c5, 8430419K02Rik, Peli1, Commd1, Sptbn1, Mat2b, Gm12147, Aff4, Or2ak6, Zfp867, ENSMUSG00000085926, Ntn1, Dnah2, Mnt, Rpl23a, ENSMUSG00000065676, Omg, Tada2a, Acaca, Bcas3os2,
Lrrc59, Smarce1, ENSMUSG00000086688, Hdac5, Mir8101, Tex2, Cyth1, Chmp6, Bahcc1, ENSMUSG00000085501, Nbas, Gm48606, Myt1l, Prkar2b, Etv1, ENSMUSG00000112795, Scfd1, 1700104L18Rik, Ppp2r3c, Prorp, Gm19047, Gm47490, Dpf3, Ptgr2, Zfp410,
Gm47484, Gm6190, Galc, Gm47439, Gm47139, ENSMUSG00000112940, Rcor1, Cdca7l, D230030E09Rik, ENSMUSG00000113313, Or2w4, ENSMUSG00000105839, ENSMUSG00000113440, ENSMUSG00000104750, H3c7, H2bc9, H2bc8, H2ac8, ENSMUSG00000104771, Nrsn1, Sox4, Txndc5, ENSMUSG00000114638, Gm16248, ENSMUSG00000114208,
Gm34354, Dapk1, Aopep, Zfp998, Gm37122, Gm48568, Gm55122, Mir9-2, Wdr41, Plp2rt, Gm47550, Mast4, Smim15, Gm15324, Il6st, Gm48859, Il17rd, Gm48004, ENSMUSG00000089021, Bmp4, Gm49120, Otx2os1, Gm49154, Traj36, Nup58,
Sacs, Gm47074, Fbxo16, Lcp1, Gm10132, Gm49003, ENSMUSG00000115450, Olfm4, Obi1, ENSMUSG00000092664, Gm32093, Mbnl2, Nalcn, ENSMUSG00000087221, C7, ENSMUSG00000115132, ENSMUSG00000115261, Gm49216, Angpt1, ENSMUSG00000097805, ENSMUSG00000098595, Efr3a, ENSMUSG00000092454, Gm19199, Grap2,
Lalba, Gm34152, Prpf40b, AU021063, ENSMUSG00000105581, Smug1, Mrtfb, 9030404E10Rik, ENSMUSG00000116570, Snx4, Kalrn, Gm22769, Epha3, 4930453N24Rik, Gm49629, Bace2, Sft2d1, 4930506C21Rik, Gm49987, Sod2, Wdr27, 1600012H06Rik, ENSMUSG00000092577, Gm7177, ENSMUSG00000116934,
Zfp995, ENSMUSG00000118107, Snrpc, Bltp3a, Stk38, Gm38099, Zfp763, Adamts10, Mir1894, ENSMUSG00000109188, ENSMUSG00000096425, Kat2b, Fer, Mir6420, Gm49916, ENSMUSG00000090168, Gm26124, Prepl, Gm7523, Snrpd1, ENSMUSG00000097440, Mir1901, Riok3, Ankrd29, Mir1948,
Osbpl1a, Zfp521, Rpl19-ps7, Camk4, ENSMUSG00000097710, Apc, ENSMUSG00000088059, Mir1949, Snhg4, Mcc, A930012L18Rik, Sema6a, Gm5095, ENSMUSG00000118097, Tnfaip8, C330018D20Rik, Bvht, Nars1, ENSMUSG00000117891, Bhmt1b, ENSMUSG00000118352, Uqcc3, Sdhaf2, Or5an11, Abhd17b,
Insl6, Prkg1, Gm50141, Dnmbp, ENSMUSG00000117848, Lbx1, Taf5, Cfap58, Gm45352, Gucy2g, Emx2, Emx2os, Prkcq, Plxdc2, Tubb4b, Gm13402, ENSMUSG00000085224, Mir5128, Zeb2os, ENSMUSG00000098566, Scn2a, B3galt1, ENSMUSG00000105164, Itgav, Gm13684,
Ctnnd1, Or5ak22, Or5aq7, Gm13744, ENSMUSG00000093033, ENSMUSG00000098946, ENSMUSG00000099166, ENSMUSG00000099243, Pax6, Emc4, Zfp106, Ctdspl2, Mageb3, Bloc1s6, Bloc1s6os, ENSMUSG00000087056, Zc3h6, AI847159, Gm5535, A930019D19Rik, 3300002I08Rik, Gm45447, Zfp663, ENSMUSG00000085369, Pmepa1,
Pmepa1os, Tubb1, ENSMUSG00000103881, Gm37640, Jade1, ENSMUSG00000103843, Pcdh18, ENSMUSG00000106270, Mbnl1, Ssr3, ENSMUSG00000048916, Gm42568, 1110032F04Rik, Gm17641, Ppm1l, Tmem144, Hax1, Gm19710, ENSMUSG00000095701, Vangl1, ENSMUSG00000089916, Gm43582, Slc44a3, A530020G20Rik, Cxxc4,
H2az1, ENSMUSG00000105923, ENSMUSG00000105959, Dnai3, Srsf11, Wls, Chchd7, Gm11780, Cfap418, Runx1t1, Ankrd6, Ube2j1, 4933421O10Rik, Cnr1, C9orf72, ENSMUSG00000084828, Smu1, Gm12566, Gm12478, Gm29067, Lpar1, Zfp37, Slc31a2, Gm11414, Gm27046,
Gm49891, Gm12828, Pum1, Gm37711, ENSMUSG00000077323, Gm28872, Rcc1, Stx12, Rsrp1, Htr1d, 4933427I22Rik, Gm13031, Zfp990, LOC118568704, Zfp981, Zfp988, Zfp534, Ubiad1, Gm13114, Gnat3, Fam185a, Prkag2os2, Emilin1, Nkx1-1, Cd38,
Gm43505, C130083M11Rik, Sel1l3, Tbc1d1, Tlr1, Gm43289, Slc10a4, Pdgfra, Gm42800, ENSMUSG00000085858, Epha5, Csn3, Shroom3, Gm42605, Paqr3, ENSMUSG00000104545, Gm11111, Ptpn13, Btbd8, Gm43118, Mn1, Gm42853, Gm43122, Gm9754, Gm43785,
Gm6139, Cux1, 5930430L01Rik, ENSMUSG00000097321, Asb4, Coxfa4, Tmem168, St7, Gm42852, Gm24536, Gm13725, Stmp1, Zc3hav1, Gm43881, Rny1, Gm6559, ENSMUSG00000085412, Cpvl, ENSMUSG00000108060, Gm44049, Gm6210, Lrrtm1, ENSMUSG00000097940, M1ap, ENSMUSG00000108780,
Noto, Nr2c2, ENSMUSG00000107616, Shq1, Gm43942, Cntn4, Edem1, Washc2, 9530062K07Rik, Rad52, ENSMUSG00000097831, Aicda, ENSMUSG00000055818, 4930417O13Rik, ENSMUSG00000087204, Leng8, D030047H15Rik, Kmt5c, Gm24537, Zfp524, Fiz1, Gm44973, Exoc3l2, Fbxo27, Zfp507,
E130304I02Rik, Gm37452, ENSMUSG00000046372, AI987944, Gm17102, Siglecl2, Gm9278, Gm44853, Mkrn3, Selenos, Gm45081, Gm18988, Fanci, Gm45169, ENSMUSG00000109401, Nox4, Gm44633, ENSMUSG00000109002, Lamtor1, Or52ad1, 4930543E12Rik, Gm45017, Plekha7, ENSMUSG00000053358, Tbx6,
ENSMUSG00000110282, Gm45671, Gm38095, Gm24288, ENSMUSG00000092092, A230072I06Rik, Slc9d1, Dcun1d2, Champ1, Gm24469, 6820431F20Rik, Vps36, Golga7, ENSMUSG00000053979, Gm45301, Dlc1, Fam149a, Sorbs2, Lrp2bp, ENSMUSG00000088629, Helt, Stox2, Tenm3, Gpm6a, Glra3,
ENSMUSG00000084610, ENSMUSG00000076199, Lsm6, Asf1b, Gm10644, Rln3, Gm36670, Gm30132, Gm31036, ENSMUSG00000065819, Chtf8, Adat1, Hsd17b2, Mir7687, 1700016A09Rik, Cdk10, Vps9d1, Zfp276, Pgbd5, Gm26759, Gm10722, Maml2, Gm48726, Gm18377, Gm47785,
Gramd1b, ENSMUSG00000111504, ENSMUSG00000111726, Gm30373, 4930448E22Rik, 2900052N01Rik, Gm47197, ENSMUSG00000111570, Mir34b, Mir34c, Poglut3, ENSMUSG00000095956, Cln6, Gm55596, Tln2, ENSMUSG00000099016, Pls1, Gm38375, 4932413F04Rik, Gm37612, Gpx1, Gm37401, Gm23034, Scn10a, Gm39456,
ENSMUSG00000110730, Tcaim, Sacm1l, Zfp182, Rpl39, F8, Fundc2, Jpx, ENSMUSG00000099189, Gm14980, Il1rapl2, ENSMUSG00000089382, Rs1, ENSMUSG00000089699, Gm37686, Tcea1, Atp6v1h, Gm38178, Rpl7, Eloc, D030040B21Rik, Tfap2d, Lmbrd1, Gm38286, Phf3,
Imp4, Vma22, Fam168b, Fam178b, Gm5099, Gm16152, Il18rap, Slc9a2, Slc67a2, Gm28177, Dnah7a, Sgo2a, Orc2, Gm15834, Cyp20a1, Gm11587, Gm11588, ENSMUSG00000092705, Zdbf2, Idh1, Ikzf2, Tmem169, Pecr, Xrcc5, Smarcal1
